# childhood acute myeloid leukemia

Organism: Xenopus laevis
Source: Alliance of Genome Resources disease annotations
Evidence codes: IEA electronic annotation

A childhood acute myeloid leukemia that is characterized by the rapid growth of abnormal white blood cells that accumulate in the bone marrow and interfere with the production of normal blood cells.

Associated genes (2):
- ier2.S (immediate early response 2 S homeolog): marker via orthology, IEA based on IER2 (Hsa)
- ier2.L (immediate early response 2 L homeolog): marker via orthology, IEA based on IER2 (Hsa)

Identifier: DOID:0070323
Synonyms: childhood acute myeloid leukaemia; paediatric acute myeloid leukaemia; pediatric acute myeloid leukemia
Parent terms: is a childhood leukemia; is a acute myeloid leukemia
